# dyskeratosis congenita, autosomal dominant 3

Organism: Homo sapiens
Source: GenCC gene-disease validity submissions

Genes (1):
- TINF2 (TERF1 interacting nuclear factor 2): strong (autosomal dominant, Ambry Genetics); definitive (autosomal dominant, ClinGen) PMID:15181449 PMID:18252230; strong (autosomal dominant, Labcorp Genetics (formerly Invitae)) PMID:1099274 PMID:1312019; strong (autosomal dominant, PanelApp Australia) PMID:18252230 PMID:18669893; 1 more

Identifier: MONDO:0013522
